LRRC7 (Homo sapiens): relations recorded in curated interaction databases

LRRC7 interacts with ACTN2 (HPRD) [PMID 16120608]; ACTN4 (BIND/HPRD) [PMID 11160423]; ADGRB1 (BioGRID) [PMID 23782696]; ATG16L1 (BioGRID) [PMID 37689310]; CAMK2A (BIND/HPRD) [PMID 11160423, 16120608]; CAMK2G (HPRD) [PMID 16120608]; CDH1 (BioGRID) [PMID 25468996]; CDH2 (BioGRID/HPRD) [PMID 11729199]; CFTR (IntAct) [PMID 36012204]; CNKSR2 (IntAct/BioGRID/HPRD) [PMID 12390249]; CTNND2 (IntAct/BioGRID/HPRD) [PMID 11729199, 24550280]; CUL3 (BioGRID) [PMID 25011449]; DET1 (BioGRID) [PMID 37689310]; DLG4 (BioGRID) [PMID 12390249]; DLGAP2 (HPRD) [PMID 12390249]; EPS15L1 (BioGRID) [PMID 32296183]; ERBB2 (IntAct/BioGRID) [PMID 31980649]; ERBB3 (IntAct/BioGRID) [PMID 31980649]; ERBB4 (IntAct/BioGRID) [PMID 31980649]; GKAP1 (IntAct) [PMID 15647492]; GRIN2B (HPRD) [PMID 16120608]; HNRNPL (BioGRID) [PMID 28611215]; HOMER3 (BioGRID) [PMID 32296183]; HOMEZ (BioGRID) [PMID 25416956, 32296183]; NQO2 (BioGRID) [PMID 25416956, 32296183].
LRRC7 interacts with PKP4 (IntAct) [PMID 24550280]; PPP1R9B (BioGRID) [PMID 20124353]; PRKN (BioGRID) [PMID 35256949]; RNF123 (BioGRID) [PMID 29676528]; RNF43 (BioGRID) [PMID 34702444]; SHANK1 (IntAct) [PMID 15647492]; TOR1A (IntAct/HPRD) [PMID 15767459]; ZNRD2 (IntAct/BioGRID) [PMID 17353931].
LRRC7 is in a complex with ACTN4 (CORUM) [PMID 11160423]; CAMK2A (CORUM) [PMID 11160423].